Set: 1-phosphatidylinositol-3-kinase regulator activity
Species: Homo sapiens
Database: Harmonizome dataset GO Molecular Function Annotations 2023
Description: Modulates the activity of the enzyme 1-phosphatidylinositol-3-kinase activity. (Gene Ontology, GO_0046935)
Link: http://amigo.geneontology.org/amigo/term/GO:0046935
Set type: molecular function
Association: gene-molecular function associations from curated gene annotations
Measurement: association by literature curation

Genes (15):
- SOCS2 (suppressor of cytokine signaling 2)
- PIK3R3 (phosphoinositide-3-kinase regulatory subunit 3)
- PIK3R2 (phosphoinositide-3-kinase regulatory subunit 2)
- PIK3R1 (phosphoinositide-3-kinase regulatory subunit 1)
- SOCS6 (suppressor of cytokine signaling 6)
- SOCS3 (suppressor of cytokine signaling 3)
- P3R3URF (PIK3R3 upstream open reading frame)
- SLA2 (Src like adaptor 2)
- PIK3R6 (phosphoinositide-3-kinase regulatory subunit 6)
- SOCS1 (suppressor of cytokine signaling 1)
- PIK3R5 (phosphoinositide-3-kinase regulatory subunit 5)
- CISH (cytokine inducible SH2 containing protein)
- CCKBR (cholecystokinin B receptor)
- SOCS7 (suppressor of cytokine signaling 7)
- SOCS5 (suppressor of cytokine signaling 5)
